# Pituitary Dwarfism I

Organism: Homo sapiens
Source: Harmonizome dataset DisGeNET Gene-Disease Associations
Set type: disease
Association: gene-disease associations curated from genetic association studies
Measurement: genetic association by data aggregation from genome-wide association and other genetic association studies

Genes (25):
BRCA2, CDT1, CPAP, CRIPT, CSHL1, DNA2, ERCC4, GH1, GHRH, GHRHR, GMNN, IGF1, KATNB1, LARP7, LIG4, NSMCE2, ORC1, PCNT, PLK4, POC1A, RNPC3, RTTN, TRAIP, WDR4, XRCC4

Link: https://www.disgenet.org/browser/0/1/0/C0342573
